Organism: Drosophila melanogaster
Source: Alliance of Genome Resources disease annotations
Evidence codes: IEA electronic annotation

Associated genes (2):
- Grd (Glycine receptor): implicated via orthology, IEA based on GABRA5 (Hsa)
- CG8916 (uncharacterized protein): implicated via orthology, IEA based on GABRA5 (Hsa)

Disease: developmental and epileptic encephalopathy 79
A developmental and epileptic encephalopathy characterized by onset in the first months of life of refractory seizures, severely impaired psychomotor development, hypomyelination, cerebral atrophy, and thinning of the corpus callosum that has material basis in heterozygous mutation in the GABRA5 gene on chromosome 15q12.
Identifier: DOID:0112215
Synonyms: DEE79; early infantile epileptic encephalopathy 79; EIEE79; GABRA5-RELATED CONDITION
Parent terms: is a early infantile epileptic encephalopathy; is a autosomal dominant disease; is a developmental and epileptic encephalopathy
